Set: regulation of defense response to virus
Species: Homo sapiens
Database: Harmonizome dataset GO Biological Process Annotations 2025
Description: Any process that modulates the frequency, rate or extent of the antiviral response of a cell or organism. (Gene Ontology, GO_0050688)
Link: http://amigo.geneontology.org/amigo/term/GO:0050688
Set type: biological process
Association: gene-biological process associations from curated gene annotations
Measurement: association by literature curation

Genes (19):
RNF216, HERC5, TRAF3, IRGM, ILRUN, PPM1B, ATG5, ELMOD2, IFT54, ITCH, IFNLR1, ATG12, C1QBP, PCBP2, TNFAIP3, ZMPSTE24, USP17L2, DHX9, RNF26
